Organism: Pseudomonas aeruginosa PAO1
Source: Gene Ontology annotations
Aspect: molecular function
Evidence codes: IBA biological aspect of ancestor; IDA direct assay; IEA electronic annotation; IMP mutant phenotype

Genes annotated directly (5):
- mexA (multidrug resistance protein MexA): enables, IDA PMID:25901994; IMP (transports or maintains localization of N-(3-oxododecanoyl)homoserine lactone) PMID:9973347; IBA
- mexB (multidrug resistance protein MexB): enables, IDA PMID:25901994; IMP PMID:9973347; IEA
- opmQ (hypothetical protein): enables, IDA PMID:19906986; IMP PMID:19906986; IDA PMID:21035449; IDA PMID:22187978; 3 more
- pvdR (pyoverdine biosynthesis protein PvdR): enables, IDA PMID:19906986; IMP PMID:19906986; IDA PMID:21035449; IDA PMID:22187978; 3 more
- pvdT (pyoverdine biosynthesis protein PvdT): enables, IDA PMID:19906986; IMP PMID:19906986; IDA PMID:21035449; IDA PMID:22187978; 2 more

Genes annotated directly: enables, IEA (17):
PA3894, PA4592, PA1238, oprN, PA4144, PA3521, PA2525, PA3522, PA2018, mexF, PA5158, PA2837, opmD, mexD, oprJ, oprM, czcC

Genes annotated directly: enables, IBA (15):
mexC, mexE, mexH, PA0156, PA0157, PA1435, PA1977, PA2019, PA2528, PA2701, PA3465, PA3523, PA4374, PA4622, PA4779

Genes annotated directly: enables, IEA; IBA (4):
aprF, PA1875, PA3404, PA4974

Further genes annotated to more specific terms (1):
PA1360

GO term: efflux transmembrane transporter activity
Enables the transfer of a specific substance or related group of substances from the inside of the cell to the outside of the cell across a membrane.
Identifier: GO:0015562
Synonyms: efflux permease activity; efflux transporter activity
Parent terms: is a transmembrane transporter activity
Child terms with annotated genes: L-amino acid efflux transmembrane transporter activity (1)
